ncam1
Homo sapiens, Harmonizome dataset GeneRIF Biological Term Annotations

neural cell adhesion molecule 1. This gene encodes a cell adhesion protein which is a member of the immunoglobulin superfamily. The encoded protein is involved in cell-to-cell interactions as well as cell-matrix interactions during development and differentiation. The encoded protein has been shown to be involved in development of the nervous system, and for cells involved in the expansion of T cells and dendritic cells which play an important role in immune surveillance. Alternative splicing results in multiple transcript variants. [provided by RefSeq, Jun 2011] (NCBI Entrez Gene Database, 4684)

Set type: biological term
Association: gene-biological term associations from literature-supported statements describing functions of genes
Measurement: association by literature curation

Genes (8):
ADGRL3, NCAM1, PSEN1, DRD2, TTC12, SYP, ANKK1, CHGA
